Alpha-N-acetylgalactosaminidase deficiency type 1 ORPHA:79279
Homo sapiens, Enrichr library Orphanet Augmented 2021

Set type: genes associated with a disease
Resource: http://www.orphadata.org/

Genes (101):
- ABCD1 (ATP binding cassette subfamily D member 1)
- AGTRAP (angiotensin II receptor associated protein)
- ARAP1 (ArfGAP with RhoGAP domain, ankyrin repeat and PH domain 1)
- ARPC1B (actin related protein 2/3 complex subunit 1B)
- ARPC4 (actin related protein 2/3 complex subunit 4)
- ATP6V0E1 (ATPase H+ transporting V0 subunit e1)
- BCKDK (branched chain keto acid dehydrogenase kinase)
- BLVRB (biliverdin reductase B)
- C19orf38 (chromosome 19 open reading frame 38)
- CAP1 (cyclase associated actin cytoskeleton regulatory protein 1)
- CAPZB (capping actin protein of muscle Z-line subunit beta)
- CD300C (CD300c molecule)
- CD68 (CD68 molecule)
- CLIC1 (CLIC family member 1)
- CMTM6 (CKLF like MARVEL transmembrane domain containing 6)
- CNPPD1 (cyclin Pas1/PHO80 domain containing 1)
- CNPY3 (canopy FGF signaling regulator 3)
- CORO1B (coronin 1B)
- CTDSP1 (CTD small phosphatase 1)
- CYB561D2 (cytochrome b561 family member D2)
- DNASE1L1 (deoxyribonuclease 1 like 1)
- DOK1 (docking protein 1)
- EDEM2 (ER degradation enhancing alpha-mannosidase like protein 2)
- ELF4 (E74 like ETS transcription factor 4)
- ETHE1 (ETHE1 persulfide dioxygenase)
- FTL (ferritin light chain)
- FUCA1 (alpha-L-fucosidase 1)
- GLB1 (galactosidase beta 1)
- GMIP (GEM interacting protein)
- GNAI2 (G protein subunit alpha i2)
- GPR108 (G protein-coupled receptor 108)
- GRB2 (growth factor receptor bound protein 2)
- GRN (granulin precursor)
- GUCD1 (guanylyl cyclase domain containing 1)
- GUSB (glucuronidase beta)
- HAUS4 (HAUS augmin like complex subunit 4)
- HS1BP3 (HCLS1 binding protein 3)
- IFI30 (IFI30 lysosomal thiol reductase)
- IGFLR1 (IGF like family receptor 1)
- IKBKE (inhibitor of nuclear factor kappa B kinase subunit epsilon)
- IL10RB (interleukin 10 receptor subunit beta)
- LAMTOR1 (late endosomal/lysosomal adaptor, MAPK and MTOR activator 1)
- LAP3 (leucine aminopeptidase 3)
- LMAN2 (lectin, mannose binding 2)
- M6PR (mannose-6-phosphate receptor, cation dependent)
- MAN2B1 (mannosidase alpha class 2B member 1)
- MAPKAPK3 (MAPK activated protein kinase 3)
- MFSD1 (major facilitator superfamily domain containing 1)
- MGAT1 (alpha-1,3-mannosyl-glycoprotein 2-beta-N-acetylglucosaminyltransferase)
- MIF4GD (MIF4G domain containing)
- MSRB1 (methionine sulfoxide reductase B1)
- MYD88 (MYD88 innate immune signal transduction adaptor)
- NADK (NAD kinase)
- NAGA (alpha-N-acetylgalactosaminidase)
- NECAP2 (NECAP endocytosis associated 2)
- NPC2 (NPC intracellular cholesterol transporter 2)
- OAZ1 (ornithine decarboxylase antizyme 1)
- ORAI3 (ORAI calcium release-activated calcium modulator 3)
- OS9 (OS9 endoplasmic reticulum lectin)
- PFN1 (profilin 1)
- PGAP6 (post-GPI attachment to proteins 6)
- PGLS (6-phosphogluconolactonase)
- PLEKHO2 (pleckstrin homology domain containing O2)
- PPP1CA (protein phosphatase 1 catalytic subunit alpha)
- PPT1 (palmitoyl-protein thioesterase 1)
- PRKCD (protein kinase C delta)
- PRSS36 (serine protease 36)
- PSAP (prosaposin)
- PSMB10 (proteasome 20S subunit beta 10)
- RAB8A (RAB8A, member RAS oncogene family)
- RGS19 (regulator of G protein signaling 19)
- RHOG (ras homolog family member G)
- RNPEP (arginyl aminopeptidase)
- RNPEPL1 (arginyl aminopeptidase like 1)
- SCAMP2 (secretory carrier membrane protein 2)
- SCO2 (synthesis of cytochrome C oxidase 2)
- SCPEP1 (serine carboxypeptidase 1)
- SHISA5 (shisa family member 5)
- SHKBP1 (SH3KBP1 binding protein 1)
- SIGLEC22P (sialic acid binding Ig like lectin 22, pseudogene)
- SIGLEC7 (sialic acid binding Ig like lectin 7)
- SLC66A3 (solute carrier family 66 member 3)
- SNX17 (sorting nexin 17)
- STX10 (syntaxin 10)
- TAGLN2 (transgelin 2)
- TALDO1 (transaldolase 1)
- TCIRG1 (T cell immune regulator 1, ATPase H+ transporting V0 subunit a3)
- TIFAB (TIFA inhibitor)
- TMEM179B (transmembrane protein 179B)
- TMEM219 (transmembrane protein 219)
- TNFSF13 (TNF superfamily member 13)
- TOR2A (torsin family 2 member A)
- TRADD (TNFRSF1A associated via death domain)
- TRIM21 (tripartite motif containing 21)
- TSPO (translocator protein)
- TWF2 (twinfilin actin binding protein 2)
- UNC93B1 (unc-93B1 regulator of TLR signaling)
- VASP (vasodilator stimulated phosphoprotein)
- WDR1 (WD repeat domain 1)
- YIPF1 (Yip1 domain family member 1)
- ZDHHC12 (zDHHC palmitoyltransferase 12)
